Curated Gene Ontology annotations of one organism
Evidence codes: IDA direct assay

phenylpropanoid metabolic process (biological process, GO:0009698)
- OMT1 (Resveratrol 4'-O-methyltransferase): involved in, IDA PMID:30471982

stilbene biosynthetic process (biological process, GO:0009811)
- OMT1: involved in, IDA PMID:30471982

O-methyltransferase activity (molecular function, GO:0008171)
- OMT1: enables, IDA PMID:30471982

Organism: Acorus calamus
